cell-cell adhesion in response to extracellular stimulus (GO:0140039)
Mus musculus, miEAA, GO Annotations indirect mature

microRNAs (12):
mmu-miR-9-5p, mmu-miR-212-5p, mmu-miR-338-5p, mmu-miR-340-5p, mmu-miR-181a-5p, mmu-miR-203-3p, mmu-let-7e-5p, mmu-miR-337-3p, mmu-miR-758-3p, mmu-miR-706, mmu-miR-3108-5p, mmu-let-7b-5p
